Xylella fastidiosa 9a5c: curated Gene Ontology annotations
Source: UniProt-GOA
Evidence codes: EXP inferred from experiment; IDA direct assay; IEP expression pattern; IMP mutant phenotype; IPI physical interaction; ISS sequence or structural similarity

cytoplasm (cellular component, GO:0005737)
- rluD (Ribosomal large subunit pseudouridine synthase D): located in, ISS
- suhB (Nus factor SuhB): located in, ISS
- phoU (Phosphate-specific transport system accessory protein PhoU homolog): located in, ISS
- sdhE (FAD assembly factor SdhE): located in, ISS
- nadB (L-aspartate oxidase): located in, ISS

protein-DNA complex (cellular component, GO:0032993)
- lexA (LexA repressor): part of, IMP PMID:12427949
- bigR (Biofilm growth-associated repressor): part of, IPI with RefSeq:NC_002488.3 PMID:17586627

SOS response (biological process, GO:0009432)
- recA (Protein RecA): involved in, EXP PMID:12427949
- lexA: involved in, EXP PMID:12427949
- XF_2313 (Methyltransferase): involved in, EXP PMID:12427949

glycerol metabolic process (biological process, GO:0006071)
- glpK (Glycerol kinase): involved in, ISS

negative regulation of DNA-templated transcription (biological process, GO:0045892)
- lexA: involved in, EXP PMID:12427949
- bigR: involved in, IEP PMID:17586627

negative regulation of phosphate metabolic process (biological process, GO:0045936)
- phoU: involved in, ISS

negative regulation of phosphate transmembrane transport (biological process, GO:2000186)
- phoU: involved in, ISS

positive regulation of DNA-templated transcription (biological process, GO:0045893)
- XF_1408 (RNA polymerase sigma-54 factor): involved in, EXP PMID:17985115; involved in, IEP PMID:20799976

trans, trans-farnesyl diphosphate biosynthetic process (biological process, GO:0045337)
- XF_0661 (Geranyltranstransferase (Farnesyl-diphosphate synthase)): involved in, IDA PMID:23493556

(2E,6E)-farnesyl diphosphate synthase activity (molecular function, GO:0004337)
- XF_0661: enables, IDA PMID:23493556

23S rRNA pseudouridine(1911/1915/1917) synthase activity (molecular function, GO:0160140)
- rluD: enables, ISS

DNA-binding transcription repressor activity (molecular function, GO:0001217)
- lexA: enables, IMP PMID:12427949
- bigR: enables, IPI with RefSeq:NC_002488.3 PMID:17586627

L-aspartate oxidase activity (molecular function, GO:0008734)
- nadB: enables, ISS

N-acetylornithine carbamoyltransferase activity (molecular function, GO:0043857)
- argF' (N-acetylornithine carbamoyltransferase): enables, ISS

S-methyl-5-thioadenosine phosphorylase activity (molecular function, GO:0017061)
- pgeF (Peptidoglycan editing factor PgeF): enables, ISS

adenosine deaminase activity (molecular function, GO:0004000)
- pgeF: enables, ISS

glycerol kinase activity (molecular function, GO:0004370)
- glpK: enables, ISS

identical protein binding (molecular function, GO:0042802)
- surE (5'-nucleotidase SurE): enables, IPI with UniProtKB:Q9PF20 PMID:19843181
- XF_1424 (Thiol:disulfide interchange protein): enables, IPI with UniProtKB:Q9PDF5 PMID:22889056

inositol monophosphate phosphatase activity (molecular function, GO:0052834)
- suhB: enables, ISS

peptidoglycan glycosyltransferase activity (molecular function, GO:0008955)
- mrcA (Penicillin-binding protein 1A): enables, ISS

protein homodimerization activity (molecular function, GO:0042803)
- phoU: enables, ISS
- hemF (Oxygen-dependent coproporphyrinogen-III oxidase): enables, ISS

serine-type D-Ala-D-Ala carboxypeptidase activity (molecular function, GO:0009002)
- mrcA: enables, ISS

transcription cis-regulatory region binding (molecular function, GO:0000976)
- lexA: enables, IMP PMID:12427949
- bigR: enables, IPI with RefSeq:NC_002488.3 PMID:17586627
